nuclear export (GO:0051168)
Caenorhabditis elegans, WormEnrichr library GO Biological Process GeneRIF

Set type: genes linked to the term through PubMed papers that mention both

Genes (41):
- age-1 (Phosphatidylinositol 3-kinase age-1)
- apr-1 (Adenomatous polyposis coli protein;Adenomatous polyposis coli protein-related protein 1)
- asm-3 (Putative sphingomyelin phosphodiesterase asm-3;Sphingomyelin phosphodiesterase)
- atfs-1 (Stress activated transcription factor atfs-1)
- cdc-14 (Tyrosine-protein phosphatase cdc-14)
- clk-1 (NADPH-dependent 3-demethoxyubiquinone 3-hydroxylase, mitochondrial)
- crim-1 (Cysteine-rich motor neuron 1 protein;Cysteine-rich motor neuron 1 protein-like)
- cul-4 (Cullin-4)
- daf-16 (Forkhead box protein O)
- daf-2 (Insulin-like receptor subunit beta;Protein kinase domain-containing protein;receptor protein-tyrosine kinase)
- egl-4 (cGMP-dependent protein kinase;cGMP-dependent protein kinase egl-4)
- grp-1 (GTP exchange factor for ARFs 1)
- haf-1 (HAlF transporter (PGP related))
- hcp-4 (HoloCentric chromosome binding Protein)
- hsp-16.2 (Heat shock protein hsp-16.2;SHSP domain-containing protein)
- lbp-5 (Fatty acid-binding protein homolog 5)
- lit-1 (Serine/threonine kinase NLK)
- mdf-1 (uncharacterized protein)
- myrf-1 (Myelin regulatory factor homolog 1, N-terminal)
- myrf-2 (Myelin regulatory factor homolog 2, N-terminal)
- npp-20 (Protein SEC13 homolog)
- npp-5 (Nuclear pore complex protein 5)
- nrde-3 (Nuclear RNAi defective-3 protein)
- nxf-2 (Nuclear RNA export factor 2)
- nxt-1 (NTF2-related export protein)
- ocr-2 (Ion transport domain-containing protein)
- ooc-5 (Torsin-like protein)
- pop-1 (Protein pop-1)
- pry-1 (Axin-like protein pry-1)
- puf-8 (PUM-HD domain-containing protein)
- skn-1 (BZIP domain-containing protein;Protein skinhead-1)
- sod-1 (Superoxide dismutase)
- sys-1 (Beta-catenin homolog sys-1)
- tank-1 (Poly)
- tcer-1 (Transcription elongation regulator 1;WW domain-containing protein)
- trx-1 (Thioredoxin-1)
- unc-116 (Kinesin heavy chain)
- unc-83 (KASH domain-containing protein;Nuclear migration protein unc-83)
- wrm-1 (Armadillo repeat-containing protein wrm-1)
- yap-1 (Yes-associated protein homolog 1)
- zfp-1 (Zinc finger protein zfp-1)
